GATA20 binding targets
Arabidopsis thaliana, Plant Cistrome DAP-seq (O'Malley et al. 2016)

Family: C2C2gata
Product: GATA transcription factor 20
GEO sample: GSM1925216
Assay: DAP-seq on native, methylated leaf genomic DNA
Peaks: 103
Target rule: peak summit from 1,000 bp upstream to 200 bp downstream of the gene start

Genes with a peak near their start (38):
AT3G58050, AT5G16280, AT1G74370, EYE, AT1G71970, AT2G30120, AT2G01020, AT5G16210, CDC20.1, PBF1, AT1G14205, RAN3, AT2G08986, AT2G01023, AT5G55640, ARF3, AT3G45740, AT2G46560, AT5G10340, AT5G47390, PRF5, AT2G02970, GDPD5, AT3G14960, AT3G41768,
AT3G45730, AT3G41979, AT3G41762, NAI2, AT3G41761, AT1G74205, GUT15, AT2G01021, ABCI17, VTI1B, NUDT22, AT5G51440, AT1G01230
